Organism: Homo sapiens
Source: Enrichr library CCLE Proteomics 2020
Set type: proteins with high abundance in a cell line or tissue by mass spectrometry
Resource: https://portals.broadinstitute.org/ccle

Genes (717):
GNAS, MTM1, BPIFB2, MRPL3, SLC12A4, RPS3A, CIT, PPFIBP1, PSMB3, IFT140, CDC50B, GNB4, PERP, CCDC18, MMAA, NUDT10, ACTR10, PLCB3, SOCS2, LDB1, PAPSS1, SCARF2, NOMO2, FGFRL1, PITPNC1,
DAB2, PZP, TPD52L1, APPL1, TCTN3, COL11A1, PSMD6, CHKB, KIFAP3, TENT5A, VCL, SPATS2L, ADH5, ASCC1, RUNX3, FGFR1, RPS3, PAICS, ARHGAP5, AP2B1, CCDC134, SCG2, ARMCX1, TBPL1, PLOD1,
MMUT, RPP30, DCAF8L2, NUMB, GANAB, DRC10, ZMYND19, ZNF611, CHM, ARHGAP17, DYNC1H1, FBXO22, KDM5C, ZNF594, PCDH10, ADSS2, MRTFA, POFUT4, SUGT1, PDE12, THSD1, PSMD7, TNS2, LRRC58, SLC25A15,
NUP88, P3H4, SIL1, ALDH8A1, UBA1, PSMB5, NEB, EEF1A2, PKN2, TRMT1, MEOX2, GLG1, CCSER2, IFT57, CX3CL1, AFG1L, METTL8, RWDD3, DYNLL1, TMEM109, SLC37A4, MGAT2, RPS7, PLOD3, KIF1B,
SOX5, AP3S1, EIF3E, PSMD3, LDLRAD3, HPF1, DLX1, GSTM4, THOP1, GYS1, IFT81, CITED2, KLHL11, PRKG2, PENK, GXYLT1, CDCA7, DCUN1D4, AS3MT, EEF2, FEZ2, NMRAL1, CNTNAP1, SUSD5, ELAC2,
XXYLT1, MAP3K2, POLI, P4HA1, RPS27L, PKD1, GMPPA, ARHGAP10, PSMD2, WTIP, MIA2, RPL9, SCYL1, NEMP1, DCAF15, FMNL2, HAT1, RRM1, HERC4, LOXL3, LDLRAP1, RET, CHST3, DIPK2A, MTHFD1,
RPS15A, CEP97, MOB1B, RPS25, CHEK2, SNTB2, BLTP3B, USP42, RPS6KA2, RPL10A, LMLN, RPS13, TP53I3, PLAA, GLT8D1, CLUH, GSTM2, AMFR, TCAF1, KRT17, SERPINB6, NT5C3B, FARSA, EARS2, PRPH,
CDC40, RUFY2, PLXNC1, PFKP, PPAT, SCAPER, LXN, WARS1, NALCN, MTHFD1L, BNIP3, TCTN2, RPS6KA6, KIF2A, WDR41, ZNF277, P3H1, KIF3C, PSMB1, ADISSP, MRPL44, PLPPR3, MOV10, PRKACA, LZTR1,
PSMC5, NCAM2, PCDHGB2, DTL, SIX5, APOBEC3D, TUBA1C, RPLP0, COPS2, UBA7, EIF2S3, MCM7, RABL2B, USP11, TTI1, PSMB2, RPS10, POFUT2, PSMB4, ARMH3, SCYL3, PSMA4, PDE4D, ACACA, APPBP2,
PC, LMF2, PANX2, MTREX, USP22, FNDC3A, TAL1, ERLIN1, AP1M1, TGFB3, ECI2, ADGRA3, RPL30, MED27, EML5, RPS20, DCUN1D5, PCDHGC3, HSP90AA1, CDC20, MTHFS, ACOT7, ARF4, PGM1, UGP2,
PRPF31, GMPPB, PER3, DPCD, SIRAL2, RPUSD4, NEIL2, DCTN5, ANAPC7, ZFYVE26, NME3, PRMT1, PHF1, FAM120B, DRG1, TRIM27, LRRC14, CPLX1, ANKRD28, CPNE7, LIMCH1, WNK3, PAPPA, PEG3, ETF1,
TLCD1, PANK1, EIF2AK2, SNAI2, RPS2, SEC23A, CHMP2A, ANAPC4, EIF3H, RIPK1, TLR9, P3H3, HOXC8, KIAA2013, AHR, ANPEP, PTPN9, PCSK1, RIN1, CARM1, SSBP4, PDP2, IFT74, CDK19, SEC23IP,
CDH24, USP34, CCDC61, DPH5, PCDHGA11, CASP7, RPL11, S100A1, SLC25A22, TRIM47, SLC16A2, RIOX1, RAB3IL1, FGFBP1, MIA, PSMC2, TM2D1, GPC6, TNIP3, NAA30, KIF5B, GPATCH3, ACADVL, ITIH5, HPD,
FBXO2, CHURC1, HACL1, CCDC8, SMAD5, MMP16, KIF13B, SEC14L2, PUS10, POGLUT3, ITPRIPL2, PYGB, DNAJC16, CKAP4, SUPT6H, LAMB2, APOBEC3A, METTL6, PTK6, MGP, STXBP3, FTO, PDGFRA, CCT4, ATP5F1C,
OFD1, ENTPD6, ITGA10, GRTP1, PSMD1, COX20, DYNC2I2, PANK3, CDH19, PRMT3, MAD2L2, AASDHPPT, GDI2, USP40, PLCH1, LTA4H, GSN, CP, HDLBP, TXNDC15, TUBB2B, IFIT2, MTCL2, EIF3D, CBY1,
SSBP2, ZNF771, PITPNM1, TARBP1, SHOC2, AP2S1, MMS19, NF2, ANKRD30A, NFATC4, PSMD13, SAC3D1, JAK1, SOX9, RPS4X, OGFOD2, MCM3, CTHRC1, SEPTIN5, JAM2, FARSB, TBL2, DDX6, TRAPPC4, HECTD1,
CDC23, USP15, TTL, PPP2R1A, CXorf38, ROCK2, B3GAT3, COPB1, B3GALT6, POGLUT2, UBTD1, TYMS, PI16, ZNF521, RSU1, POLR2B, B4GALT7, MRPL39, PCDHB14, HSPB6, LRR1, D2HGDH, ANXA6, DLK1, DNER,
PSMD8, XYLB, EEF1A1, SERPINH1, XRCC5, TYW5, OLA1, ALKBH2, ARL2, TXNDC11, PSMD14, TIPRL, TMEM131L, MRPL19, SH3KBP1, SSR4, GALT, ATPAF2, FAM111B, CCDC102A, ISYNA1, AMZ2, SEPTIN4, EIF4E2, PPWD1,
ORC4, KANK1, BPNT2, STT3B, MSRB3, RIPK2, LIPA, SIRT3, CYP27A1, GBP1, PPP2R5D, RTL8A, TUSC3, DUS2, ABCE1, PUS7, ALDH7A1, TLE1, BUD23, QSOX2, GSTA4, TRAM2, SPATA20, INTS11, AP1S3,
ARHGAP21, NIPSNAP1, MAGED1, ADSL, PLCG1, DSTN, CRAT, ZNF548, HOXC10, ERGIC1, NLN, DDX19A, MELK, SHOX2, CA14, PITRM1, PSMD5, MTR, RACK1, TIAM1, EIF3M, KDELR3, DCTN1, CRTAP, PFKM,
PGM3, COPS5, NAB2, PAX3, PPP2R2D, FGF2, BSCL2, CAD, COL9A2, TNFRSF19, EIF3L, ANGEL2, RO60, INPP4B, TBX2, XRCC6, VWA1, ANK2, ARHGEF18, NOMO1, SEC61B, MYO3A, C1RL, EIF4A3, BCAS4,
ITPKC, ME2, CNOT10, GPS1, RPS18, TRMT5, PTK7, PCID2, KDM1A, ASMTL, PAFAH1B1, PSMD12, IFIT1, DDR2, STAT3, MMADHC, TMEM43, CEP295, DNAL1, IFT25, PSME2, QPCTL, RPS10P5, CCT6A, S100A13,
MVP, HABP4, CLMP, RIOK2, NCLN, IDE, KYAT3, CUL4A, CERCAM, PIAS3, WLS, MON2, SCFD1, MXRA8, NFIX, EDRF1, QTRT2, ZC3H7B, THBS3, PSMA3, ROBO1, SARM1, CENPN, TRO, PRMT5,
DDX19B, CMBL, GPX7, CCT3, MAT2A, PCDHB8, RPS16, TCP1, DLX2, DCLK3, GBE1, SCARB1, SRD5A3, FAT1, GTPBP6, CRYZL1, CAMK4, SGSH, PANK2, IRF3, DDX25, MPPED2, ANKFY1, COPS3, SLC9D1,
MEIS2, DCAF10, CHST14, SHROOM1, RPS6KA3, CEND1, NLGN2, KLHDC2, KIF15, CCT7, LRRC41, LRRC42, PLCD1, ST8SIA4, PSMA7, IFIT5, AMMECR1, SEC24D, UGGT1, COL26A1, CMTM4, NR2F6, MOGS, TFB1M, TWF2,
SNAP25, ADGRL1, UBLCP1, SEPTIN3, UNC5C, ARL14EP, DAD1, SLC5A3, PDIA5, ADSS1, DIRAS2, FOSB, RTKN, GTF2A2, YME1L1, HSP90AB1, GDI1, USP47, CUL1, PRSS56, TOM1L2, SLC35B4, GNG2, NRK, RIGI,
PRUNE2, PRRX1, STK32C, KIFBP, CPNE3, TCTN1, DDX3X, PSMA6, TOR3A, CCDC66, MAP2K4, CNN3, USP7, TOP3B, LPGAT1, ADPGK, TNPO2, SNX10, DNHD1, GOLGA8O, MCM8, PRKG1, DNPEP, CCT8, CAMK2G,
HARS1, CUEDC1, SORBS2, GFPT1, CAMK1, CRH, GEMIN5, TYRO3, TTC38, PI4K2B, UEVLD, CDC42EP5, NAA35, CTH, PHYKPL, HGF, SLC25A17, CADM2, BTBD2, KIF3A, LOXL2, PSMD11, COPS6, STX2, DPH7,
PSME1, RUVBL2, PSMA8, COPS4, NEBL, RPP40, C2orf69, INTS9, SCLT1, SLC60A2, GBP3, PEDS1, MAP2, KBTBD4, NUMBL, FKBP11, EIF3B

Set: A204 SOFT TISSUE TenPx23
